# YEATS4

Organism: Homo sapiens
Source: Enrichr library huMAP
Set type: proteins that physically interact with the named protein or belong to its complex
Resource: http://proteincomplexes.org/

Genes (9):
SRCAP, ACTR6, MEAF6, VPS72, JAZF1, MORF4L2, BRD8, MORF4L1, MBTD1
